# vacuole

Organism: Canis lupus familiaris
Source: Gene Ontology annotations
Aspect: cellular component
Further genes annotated only to more specific terms: 514
Evidence codes: IBA biological aspect of ancestor; IEA electronic annotation

A closed structure, found only in eukaryotic cells, that is completely surrounded by unit membrane and contains liquid material. Cells contain one or several vacuoles, that may have different functions from each other. Vacuoles have a diverse array of functions. They can act as a storage organelle for nutrients or waste products, as a degradative compartment, as a cost-effective way of increasing cell size, and as a homeostatic regulator controlling both turgor pressure and pH of the cytosol.

Genes annotated directly (2):
- GGH (gamma-glutamyl hydrolase): is active in, IBA | located in, IEA
- NAGLU (N-acetyl-alpha-glucosaminidase): is active in, IBA; IEA

Genes annotated directly: located in, IEA (11):
- CLN3 (CLN3 lysosomal/endosomal transmembrane protein, battenin)
- GID4 (GID complex subunit 4 homolog)
- KIAA0232 (KIAA0232)
- MFSD8 (major facilitator superfamily domain containing 8)
- MST1R (macrophage stimulating 1 receptor)
- RAB29 (RAB29, member RAS oncogene family)
- RB1CC1 (RB1 inducible coiled-coil 1)
- SLC11A2 (solute carrier family 11 member 2)
- TBC1D12 (TBC1 domain family member 12)
- TMEM208 (transmembrane protein 208)
- VPS41 (VPS41 subunit of HOPS complex)

Genes annotated directly: is active in, IBA (10):
CTSH, TINAG, A0A8I3S3H5, CTSF, TINAGL1, CTSO, CTSW, CTSV, CTSS, CTSL3

Identifier: GO:0005773
Parent terms: is a intracellular membrane-bounded organelle; part of cytoplasm
Child terms with annotated genes: storage vacuole (2); lytic vacuole (437); vacuolar membrane (306); vacuolar lumen (20); autophagosome (90); acrosomal matrix (2)
